Therapeutic Target Database, successful target

Drugs by highest clinical status
Approved: Treprostinil (agonist); Dinoprost Tromethamine (antagonist); Misoprostol (antagonist); Selexipag (agonist); Epoprostenol (agonist)
Phase 4: Beraprost; LAROPIPRANT (inhibitor)
Phase 3: esuberaprost (agonist)
Phase 2: Ralinepag (agonist)
Discontinued in Preregistration: Clinprost (modulator)
Discontinued in Phase 3: Ataprost (modulator); YM533 (modulator)
Discontinued in Phase 2: OP-2507 (modulator)
Terminated: AP-227 (inhibitor); EPTALOPROST (modulator)
Investigative: Prostacyclin analog (modulator); BAY-73-1449 (antagonist); TEI-9063 (agonist); AFP-07 (agonist); BMY 45778 (agonist); RO3244794 (antagonist); EP 157 (agonist); FR-193262 (inhibitor); RO1138452 (antagonist); isocarbacyclin (agonist); FR-181157 (inhibitor); cicaprost (agonist); butaprost (free acid form) (agonist); carbacyclin (agonist); U46619 (agonist)

Function: The activity of this receptor is mediated by G(s) proteins which activate adenylate cyclase. Receptor for prostacyclin (prostaglandin I2 or PGI2).
Class: GPCR rhodopsin
Synonyms: Prostanoid IP receptor; Prostaglandin I2 receptor; PRIPR; PGI2 receptor; PGI receptor; IP prostanoid receptor
Gene: PTGIR
Target: Prostacyclin receptor (PTGIR)
